GO term: 3'-UTR-mediated mRNA destabilization
Species: Canis lupus familiaris
Database: Gene Ontology annotations
Description: An mRNA destabilization process in which one or more RNA-binding proteins associate with the 3'-untranslated region (UTR) of an mRNA.
Identifier: GO:0061158
Parent terms: is a mRNA destabilization
Aspect: biological process
Evidence codes: IBA biological aspect of ancestor; IEA electronic annotation

Genes annotated directly (3):
- NYNRIN (NYN domain and retroviral integrase containing): involved in, IBA
- ZC3H12D (zinc finger CCCH-type containing 12D): involved in, IBA
- KHNYN (KH and NYN domain containing): involved in, IBA

Genes annotated directly: involved in, IEA (11):
CPEB3, DHX36, DND1, PLEKHN1, RC3H1, TRIM71, UPF1, ZC3H12A, ZFP36, ZFP36L1, ZFP36L2
